# autosomal dominant nonsyndromic deafness

Organism: Rattus norvegicus
Source: Rat Genome Database disease ontology annotations
Evidence codes: ISO sequence orthology

A nonsyndromic deafness characterized by an autosomal dominant inheritance mode.

Genes annotated directly (14):
- Loxhd1 (lipoxygenase homology PLAT domains 1): ISO from ClinVar PMID:25741868
- Atp2b2 (ATPase plasma membrane Ca2+ transporting 2): ISO from ClinVar
- Pls1 (plastin 1): ISO from ClinVar PMID:30872814
- Myh14 (myosin heavy chain 14): ISO from ClinVar PMID:15015131
- Atoh1 (atonal bHLH transcription factor 1): ISO from ClinVar PMID:25741868
- Abcc1 (ATP binding cassette subfamily C member 1): ISO from ClinVar PMID:25741868
- Pde1c (phosphodiesterase 1C): ISO from ClinVar
- Diablo (diablo, IAP-binding mitochondrial protein): ISO from ClinVar PMID:25741868
- Wfs1 (wolframin ER transmembrane glycoprotein): ISO from ClinVar PMID:11295831
- P2rx2 (purinergic receptor P2X 2): ISO from ClinVar PMID:30311386
- Mitf (melanocyte inducing transcription factor): ISO from ClinVar PMID:25741868
- Col11a1 (collagen type XI alpha 1 chain): ISO from ClinVar PMID:25741868
- Six1 (SIX homeobox 1): ISO from ClinVar PMID:25741868
- Myo6 (myosin VI): ISO from ClinVar PMID:25741868

Further genes annotated to more specific terms (58):
- Actg1 (actin, gamma 1)
- Atp11a (ATPase phospholipid transporting 11A)
- Ccdc50 (coiled-coil domain containing 50)
- Cd164 (CD164 molecule)
- Ceacam16 (CEA cell adhesion molecule 16, tectorial membrane component)
- Coch (cochlin)
- Col11a2 (collagen type XI alpha 2 chain)
- Crym (crystallin, mu)
- Diaph1 (diaphanous-related formin 1)
- Diaph3 (diaphanous-related formin 3)
- Dmxl2 (Dmx-like 2)
- Dspp (dentin sialophosphoprotein)
- Ecscr (endothelial cell surface expressed chemotaxis and apoptosis regulator)
- Eif4ebp3 (eukaryotic translation initiation factor 4E binding protein 3)
- Elmod3 (ELMO domain containing 3)
- Epha10 (EPH receptor A10)
- Espn (espin)
- Eya4 (EYA transcriptional coactivator and phosphatase 4)
- Gjb2 (gap junction protein, beta 2)
- Gjb3 (gap junction protein, beta 3)
- Gjb4 (gap junction protein, beta 4)
- Gjb6 (gap junction protein, beta 6)
- Greb1l (GREB1 like retinoic acid receptor coactivator)
- Grhl2 (grainyhead-like transcription factor 2)
- Gsdme (gasdermin E)
- Homer2 (homer scaffold protein 2)
- Kcnq4 (potassium voltage-gated channel subfamily Q member 4)
- Kitlg (KIT ligand)
- Lmx1a (LIM homeobox transcription factor 1 alpha)
- Map1b (microtubule-associated protein 1B)
- Mcm2 (minichromosome maintenance complex component 2)
- Mir96 (microRNA 96)
- Myh9 (myosin, heavy chain 9)
- Myo1a (myosin IA)
- Myo3a (myosin IIIA)
- Myo7a (myosin VIIA)
- Nlrp3 (NLR family, pyrin domain containing 3)
- Osbpl2 (oxysterol binding protein-like 2)
- Pi4kb (phosphatidylinositol 4-kinase beta)
- Pou4f3 (POU class 4 homeobox 3)
- Ptprq (protein tyrosine phosphatase, receptor type, Q)
- Rest (RE1-silencing transcription factor)
- Ripor2 (RHO family interacting cell polarization regulator 2)
- Slc12a2 (solute carrier family 12 member 2)
- Slc17a8 (solute carrier family 17 member 8)
- Slc44a4 (solute carrier family 44, member 4)
- Strc (stereocilin)
- Tbc1d24 (TBC1 domain family, member 24)
- Tecta (tectorin alpha)
- Thoc1 (THO complex subunit 1)
- Tjp2 (tight junction protein 2)
- Tmc1 (transmembrane channel-like 1)
- Tmem43 (transmembrane protein 43)
- Tnc (tenascin C)
- Trpv4 (transient receptor potential cation channel, subfamily V, member 4)
- Trrap (transformation/transcription domain-associated protein)
- Ush2a (usherin)
- Usp48 (ubiquitin specific peptidase 48)

Identifier: DOID:0050564
Synonyms: autosomal dominant deafness; AUTOSOMAL DOMINANT NONSYNDROMIC HEARING IMPAIRMENT; AUTOSOMAL DOMINANT NONSYNDROMIC HEARING LOSS; AUTOSOMAL DOMINANT NON-SYNDROMIC SENSORINEURAL DEAFNESS TYPE DFNA
Parent terms: is a nonsyndromic deafness; is a autosomal dominant disease; is a sensorineural hearing loss
Child terms with annotated genes: autosomal dominant auditory neuropathy 1 (1); autosomal dominant nonsyndromic deafness 37 (1); autosomal dominant nonsyndromic deafness 80 (2); autosomal dominant nonsyndromic deafness 82 (1); autosomal dominant nonsyndromic deafness 84 (1); autosomal dominant nonsyndromic deafness 85 (1); autosomal dominant nonsyndromic deafness 87 (1); autosomal dominant nonsyndromic deafness 90 (1); autosomal dominant nonsyndromic deafness 81 (1); autosomal dominant nonsyndromic deafness 83 (1); autosomal dominant nonsyndromic deafness 86 (1); autosomal dominant nonsyndromic deafness 88 (1); autosomal dominant nonsyndromic deafness 89 (1); autosomal dominant nonsyndromic deafness 71 (1); autosomal dominant nonsyndromic deafness 72 (1); autosomal dominant nonsyndromic deafness 73 (1); autosomal dominant nonsyndromic deafness 34 (1); autosomal dominant nonsyndromic deafness 1 (3); autosomal dominant nonsyndromic deafness 10 (1); autosomal dominant nonsyndromic deafness 11 (1); autosomal dominant nonsyndromic deafness 12 (1); autosomal dominant nonsyndromic deafness 13 (1); autosomal dominant nonsyndromic deafness 15 (1); autosomal dominant nonsyndromic deafness 16 (1); autosomal dominant nonsyndromic deafness 17 (1); autosomal dominant nonsyndromic deafness 20 (1); autosomal dominant nonsyndromic deafness 21 (1); autosomal dominant nonsyndromic deafness 22 (1); autosomal dominant nonsyndromic deafness 23 (1); autosomal dominant nonsyndromic deafness 25 (2); autosomal dominant nonsyndromic deafness 27 (1); autosomal dominant nonsyndromic deafness 28 (1); autosomal dominant nonsyndromic deafness 2A (1); autosomal dominant nonsyndromic deafness 2B (1); autosomal dominant nonsyndromic deafness 33 (1); autosomal dominant nonsyndromic deafness 36 (2); autosomal dominant nonsyndromic deafness 3A (2); autosomal dominant nonsyndromic deafness 3B (1); autosomal dominant nonsyndromic deafness 40 (1); autosomal dominant nonsyndromic deafness 41 (1); autosomal dominant nonsyndromic deafness 44 (1); autosomal dominant nonsyndromic deafness 48 (1); autosomal dominant nonsyndromic deafness 4A (2); autosomal dominant nonsyndromic deafness 4B (1); autosomal dominant nonsyndromic deafness 5 (2); autosomal dominant nonsyndromic deafness 50 (1); autosomal dominant nonsyndromic deafness 51 (1); autosomal dominant nonsyndromic deafness 56 (1); autosomal dominant nonsyndromic deafness 6 (1); autosomal dominant nonsyndromic deafness 64 (1); autosomal dominant nonsyndromic deafness 65 (1); autosomal dominant nonsyndromic deafness 66 (1); autosomal dominant nonsyndromic deafness 67 (1); autosomal dominant nonsyndromic deafness 68 (1); autosomal dominant nonsyndromic deafness 69 (1); autosomal dominant nonsyndromic deafness 7 (1); autosomal dominant nonsyndromic deafness 70 (1); autosomal dominant nonsyndromic deafness 9 (1); autosomal dominant nonsyndromic deafness 78 (1); autosomal dominant nonsyndromic deafness 74 (1)
